Compound: COMPOUND 2C [PMID: 24900538]
Species: Homo sapiens
Database: DGIdb

Targets (10):
- WNK3 (WNK lysine deficient protein kinase 3): inhibitor; GuideToPharmacology
- TSSK2 (testis specific serine kinase 2): inhibitor; GuideToPharmacology
- FLT3 (fms related receptor tyrosine kinase 3): inhibitor; GuideToPharmacology
- FGR (FGR proto-oncogene, Src family tyrosine kinase): inhibitor; GuideToPharmacology
- SIK1 (salt inducible kinase 1): inhibitor; GuideToPharmacology
- ABL1 (ABL proto-oncogene 1, non-receptor tyrosine kinase): inhibitor; GuideToPharmacology
- NTRK1 (neurotrophic receptor tyrosine kinase 1): inhibitor; GuideToPharmacology
- FGFR1 (fibroblast growth factor receptor 1): inhibitor; GuideToPharmacology
- BTK (Bruton tyrosine kinase): inhibitor; GuideToPharmacology
- PHKG2 (phosphorylase kinase catalytic subunit gamma 2): inhibitor; GuideToPharmacology
